Set: GOBP_CHEMOKINE_C_X_C_MOTIF_LIGAND_12_SIGNALING_PATHWAY
Species: Mus musculus
Database: MSigDB 2026.2.Mm, GO biological process
Description: chemokine (C-X-C motif) ligand 12 signaling pathway
Exact source: GO:0038146

Members (8):
Trem2 Entrep1 Cxcl12 Cxcr4 Oxsr1 Itch Wbp1l Stk39
